hsa-miR-487b-3p
Homo sapiens, ENCORI (starBase), predicted sites supported by Argonaute CLIP-seq

Targets (161):
CCND1, TRA2B, ITGA6, NRARP, AJAP1, FECH, NAV1, UTP25, TRAPPC4, SLC44A1, ANKRD50, PIK3R3, PTEN, CUL5, ERLIN1, MBTD1, CREBZF, PTP4A1, FAF2, FBXO36, ZIC1, SRSF10, ARNT, NCR3LG1, PDXDC1,
SUDS3, CDC42SE2, TNRC6B, PTGER4, CDK6, ALDH1A3, SPIRE1, ADAM10, EPB41L2, CXCR4, AMMECR1L, RDX, AACS, HNRNPUL1, TNFRSF10B, ZMYND8, LCOR, CPD, CLPTM1L, ENOPH1, NAB1, IDS, NES, GALNT3, TRAPPC8,
BOD1L1, HNRNPH2, COQ8A, THBS1, PRKCA, SCD5, AL135905.2, AC098850.3, LAPTM4B, SNAP91, YAP1, RAB6A, GOLGA8A, TIPARP, CAAP1, KRAS, CHST12, DDX3X, YWHAZ, HERPUD1, CHKA, UFC1, PPP2R2C, LANCL1, CDKN2AIP,
SLC30A6, IGHMBP2, FAM199X, SPRYD3, USP25, ANKLE2, IGF2, ENTPD7, LRP6, SNX2, SMC6, YOD1, AL391628.1, AC244197.3, GFPT1, MFAP3, MMGT1, UBQLN2, CTDSP2, RRP1B, ARHGAP35, DOCK4, WDR36, FOXN3, WAC,
SIPA1L2, ANKH, CCDC144A, HSPA12A, DLAT, PSMB6, DAZAP1, TRAK2, SEL1L, ATL2, CNOT6, ZNF664, AP3M1, SLC15A4, ZNF341, GOLT1B, ANP32E, LPGAT1, EIF2AK1, POU2F1, AC132217.2, THSD4, OXCT1, PPP1CB, CEP350,
SEMA4D, MAPK1, MKNK2, AP1AR, CTNNB1, USP33, MKLN1, SLFN11, ZNF493, SSBP3, TRAM2, ARL6IP5, MAP6, SNX4, PPP3CB, PIK3C2A, ZCCHC14, PEX19, PPP1R2, PLEKHA3, PLXNB2, DNM1L, SLC25A13, ARPP19, SRP9,
HNRNPR, SRRT, DNAJC8, STK24, TTYH3, RNF41, SDE2, DONSON, FAM241A, MAP3K2, VGLL3
